Organism: Homo sapiens
Source: ChEA3 tissue library, adipose
Content: genes co-expressed with the factor in samples of this tissue

Co-expressed genes (300):
TMC1, RP5-837J1.1, ENPP7P9, RP11-288G3.3, AC012512.1, ABHD17AP4, GLRX3P2, TOX4P1, CTC-329H14.1, SHLD2P2, RP11-608O8.2, KRT8P15, RP11-134E15.2, RP11-490H24.5, RP11-889L3.1, TCAP, RSU1P1, NXF3, OTOGL, CALM2P2, UBE2HP1, MOV10L1, TSSK6, RBBP4P1, SP6,
DNAJB5P1, WFDC11, CTSV, CATSPERH, AC004980.7, RP11-212P7.1, SNHG33, RP11-411B6.6, SPATA31C1, EPHA1, ESYT3, RP11-468E2.2, BCS1L, KCTD6, MROH8, UBE2Q2P16, TTC13, RAC1P2, NLRP12, PDZK1IP1, ZNF14, ZNF653, GCNT2, ACTR5, ZNF689,
ZNF202, FAM229B, BSN, TMEM216, CST7, LSM5, GRK4, CGAS, C2orf42, DUSP28, ZNF77, MED23, BLOC1S5, RP11-69H7.2, FAM86B3P, MUTYH, MANSC1, DNAAF10, RWDD2A, R3HCC1L, SUPT16HP1, HEMGN, ZNF324, RALGPS1, CLK3,
ZNF551, POLB, SLC35D4, FZD3, AMIGO1, SPDYE6, IP6K1, TINF2, ZNF391, COQ7, ZNF432, PLA2G4E, TMEM130, SRRD, HES4, CTD-3092A11.1, NPIPA7, FKBP9P1, CHD7, UIMC1, ANKRD42, NDC80, TMC2, HSD3BP5, DNAJB6,
DGCR5, PARP11, DNAJB12, DDI2, L3MBTL3, DNM1P46, RP11-111M22.2, PHAF1, RINT1, CCN3, PAQR5, PM20D2, TBC1D20, CDKN2AIP, FAM220A, SYT2, STXBP3, ITGA2B, VPS37C, SIRPB2, FTH1P2, ZNF234, SLC7A4, TRAPPC8, NEDD4L,
ZNF438, ZNF845, GALNT11, GTF2H5, TLR4, IHO1, MITD1, BRD7, ARHGAP18, NEU3, TAF11, SLC9B2, ZNF585A, GPN2, VRK2, ZNF28, SOS2, LAT, PALM2AKAP2, TRPC1, SLC10A5, ZNF226, ARHGAP11B, HOXB4, ZNF813,
SNAPC2, RFLNB, ARSK, WDR35, SCHIP1, H2AC25, BYSL, GUSBP1, TTC4, GLUD2, NBPF12, HOXA3, DNAJC18, UTP14A, STAMBP, SPAG17, CRTC3, CCDC146, HOXD8, TBC1D31, NT5C3A, INTS6L, ACTR8, PCDH19, ABHD11,
TXNDC16, RP11-226E21.4, UNK, FNTB, CMAS, STARD5, AKIP1, CCDC93, GATA2, TRAPPC2, ZNF248, SANBR, DPP9, SLITRK2, DISC1, ANKRD44, MRPS31P5, C2orf68, NAA35, GID4, CUL3, CPOX, MRPL3, RANBP10, INTS5,
SMIM10L1, CD300A, NR3C2, PLCL2, TERF1, PACSIN2, TLR3, CRLF3, FAM199X, UTP3, SLC49A4, RAD51D, ATP7A, ING1, MACO1, ZNF646, MAPK7, DOCK5, CNDP1, MRPL21, SLC10A3, DUSP7, LIMD1, CRYL1, AOC4P,
H2BC26, ST8SIA1, DEDD, TRADD, SUDS3, DIMT1, ZXDC, KMT5A, USP20, ZNF654, HNRNPLL, LSM7, TTPAL, F11R, COPS2, TMEM273, PRKRIP1, RMND5B, DTX1, KCTD2, DIPK2A, COG8, FLVCR1, GPATCH11, CD38,
MIGA2, PCBP3, NHSL1, FER, CEP295, H3C10, PHLPP2, PHF6, SETP5, CDC5L, LILRB2, MID1, BRD8, ZNF507, LMBR1, NSUN4, ZNF721, USP15, ZNF8, CLIC6, MNAT1, SPART, CPEB2, SMCHD1, RERG,
ARPC5L, ZNF252P, RPS6KA6, NMRK1, PEX14, MLH1, PHTF2, AGGF1, AHI1, CDR2, L3HYPDH, BTBD19, CH17-385C13.2, DPM1, FTSJ1, RFX7, ZNF788P, EEF1A1P6, HERC4, FTSJ3, KNOP1, ZNF528, ARPC5, VPS54, OGFOD3

Transcription factor: RAG1 (recombination activating 1)
